# RP11-50E11.3

Organism: Homo sapiens
Source: miEAA, NPInter mature

microRNAs (25):
- hsa-miR-301a-3p
- hsa-miR-340-5p
- hsa-miR-520c-3p
- hsa-miR-520e-3p
- hsa-miR-106a-3p
- hsa-miR-4295
- hsa-miR-520d-5p
- hsa-miR-302e
- hsa-miR-302d-3p
- hsa-miR-130b-3p
- hsa-miR-373-3p
- hsa-miR-526b-3p
- hsa-miR-520b-3p
- hsa-miR-3666
- hsa-miR-106b-3p
- hsa-miR-130a-3p
- hsa-miR-519d-3p
- hsa-miR-93-3p
- hsa-miR-302b-3p
- hsa-miR-301b-3p
- hsa-miR-302a-3p
- hsa-miR-520a-5p
- hsa-miR-20b-3p
- hsa-miR-454-3p
- hsa-miR-372-3p
